# Lethal congenital contracture syndrome type 2

Organism: Homo sapiens
Source: Orphanet rare diseases and associated genes

Lethal congenital contracture syndrome type 2 is a rare arthrogryposis syndrome characterized by multiple congenital contractures (typically extended elbows and flexed knees), micrognathia, anterior horn cell degeneration, skeletal muscle atrophy (mainly in the lower limbs), presence of a markedly distended urinary bladder and absence of hydrops, pterygia and bone fractures. Other craniofacial (e.g. cleft palate, facial palsy) and ocular (e.g. anisocoria, retinal detachment) anomalies may be additionally observed. The disease is usually neonatally lethal however, survival into adolescence has been reported.

Associated genes (1):
- ERBB3 (erb-b2 receptor tyrosine kinase 3): disease-causing germline mutation(s) (loss of function), PMID:17701904

Identifier: ORPHA:137776
Parent terms: is a Multiple congenital anomalies/dysmorphic syndrome without intellectual disability; is a Lethal congenital contracture syndrome; is a Genetic multiple congenital anomalies/dysmorphic syndrome without intellectual disability
